Permeability pathway (NP pathway)
Therapeutic Target Database, literature-reported target

Synonyms: NPPs

Drugs by highest clinical status
Investigative: Decyltrimethylammonium (inhibitor); 7-tert-butyl-2, 3-dihydro-3, 3-dimethyl substituted dihydrofuran 30 (DHDMBF30) (inhibitor); NPPB (inhibitor)
